Organism: Homo sapiens
Source: DisGeNET, all sources
Class: Disease or Syndrome

Score 0.3 or more (1):
VEGFA

Score 0.1 to 0.3 (6):
- HIF1A (hypoxia inducible factor 1 subunit alpha)
- NOS3 (nitric oxide synthase 3)
- GRK2 (G protein-coupled receptor kinase 2)
- FGFR1 (fibroblast growth factor receptor 1)
- HMOX1 (heme oxygenase 1)
- HGF (hepatocyte growth factor)

Score below 0.1, mostly text-mined (164):
FGF2, HMGB1, PADI4, DHX40, NFE2L2, SCG2, ALB, ANGPT1, BDNF, EPO, F2, FGF1, GABPA, GLRX, KDR, TNFRSF11B, SPP1, TLR4, TNFRSF1B, VWF, FXYD5, ANGPTL6, EGLN3, MIR15A, MIR503,
SERPINA3, ACTA2, ACTG1, ACTG2, AGER, AIF1, AKT1, ALOX15, APC, APOE, ATOX1, BACH1, BGN, BUB1B, TSPO, CAMP, CASP1, CASP3, CD34, CDK9, CHRM3, CLCN3, MAPK14, VCAN, CUX1,
CYP2C19, ACE, ATN1, DUSP5, EDN1, EFNB2, EPAS1, EPHB4, EZH2, F5, FGF13, GPI, HABP2, HCLS1, IGF1, IL1B, IL2RB, IL6, IL10, EIF3E, ITGAL, ITGAM, ITGB2, ITGB5, KLK1,
LEP, LEPR, MEF2A, MPO, MTHFR, MYD88, NAP1L4, NEUROG1, NGF, NPPB, NPR1, NTF3, NTSR1, OGN, FURIN, SERPINA4, PIK3CA, PIK3CB, PIK3CD, PIK3CG, PLAU, PPBP, PPIA, MAPK3, PEX2,
RAC1, MOK, RBBP6, S100A1, ATXN1, SOAT1, TACR1, TCF3, TEK, TFRC, TIMP1, TIMP2, TLR2, TNF, TRPC5, VEGFC, EZR, BEST1, CXCR4, KHSRP, PRKRA, SIGLEC5, MSC, QKI, FHL5,
GDF15, EDIL3, GDF11, FSTL3, KLF2, RAPGEF3, TXNIP, ESM1, PSIP1, ACOT7, NLRP1, SIGLEC7, GDE1, PGPEP1, AGGF1, ZNF415, TRERF1, ACKR3, FAM3A, PROK2, COL18A1, SPRTN, NLRP3, PRAP1, NAPSB,
ACTBL2, PEAR1, MIR126, MIR132, MIR21, MIR210, MIR93, POTEKP, MIR323B, POTEM, GAPLINC, SENCR, MIR4739, PERCC1

Disease: Limb ischemia
UMLS: C2945695
